Gene list: Cerebellar agenesis
Species: Homo sapiens
Database: Enrichr library Rare Diseases GeneRIF Gene Lists
Set type: genes associated with a disease
Resource: https://www.ncbi.nlm.nih.gov/gene/about-generif

Genes (335):
AARS2, ABHD12, ACO2, ACP2, ACVR2B, ADGRG1, AFG3L2, AHI1, AKT1, ALDH16A1, AP1S2, APP, APTX, AQP4, ARID1B, ARL13B, ARL3, ARMC9, ARSA, ARX, ASPM, ATAD3A, ATAD3B, ATAD3C, ATN1,
ATP1A2, ATP1A3, ATP7A, ATXN1, ATXN2, ATXN3, ATXN7, AURKA, B3GALNT2, B9D1, BBS1, BCL2, BMI1, BRAF, BRAT1, BRD2, BRF1, BTG2, C9orf72, CA8, CACNA1A, CACNA1C, CACNA1E, CACNA2D2, CAMTA1,
CASK, CC2D2A, CCDC22, CDK5, CELSR2, CEP104, CEP120, CEP290, CEP41, CEP55, CHCHD10, CHRDL1, CHRNA4, CHRNA7, CHRNB2, CLCN2, CLN8, CLPB, CMD1B, CNTNAP2, COL18A1, COL3A1, COL4A1, COMT, COQ4,
COX20, CPLANE1, CPLX1, CREB1, CRPPA, CSPP1, CTNND2, CWF19L1, CYP2U1, CYP7B1, DAB1, DAG1, DARS2, DCDC2, DENND2B, DKC1, DKK1, DNAJC19, DOP1B, DRD4, EARS2, EBF3, EGFR, EMX2, EN2,
ERCC4, ERMARD, EXOSC3, EXOSC8, FAIM2, FAM120C, FKRP, FKTN, FLNA, FMR1, FOXC1, FOXP2, FRMD4A, FTL, GCDH, GFAP, GJA1, GJB2, GNAL, GNMT, GNPTAB, GPSM2, GRID2, GRM1, GRM3,
GRN, H19, HIPK2, HNRNPU, HRAS, HSD17B4, HSPB1, HTT, HYLS1, IFNB1, IFT140, IFT172, IFT38, IGF1, IGF1R, IGF2, IGF2R, INPP4A, INPP5E, INSR, INVS, ITGB1, ITPA, ITPR1, JUN,
KAT6B, KATNIP, KCNA1, KCNA2, KCNC3, KDR, KIAA0586, KIAA0753, KIF1A, KIF7, KPNA7, L1CAM, LAMA1, LAMA2, LAMB1, LHX4, LONP1, LRP8, MAB21L1, MAPT, MCOLN1, MECP2, MED13L, MICAL3, MIR142,
MIR383, MKS1, MPL, MRE11, MSTO1, MT-ATP6, MT-ATP8, MYC, MYCN, NADK2, NALCN, NAXE, NEB, NEK4, NEUROD1, NHEJ1, NICOL1, NINL, NKX2-1, NOP56, NPHP1, NPHP4, NPR3, NTF3, NUBPL,
OFD1, OPA1, OPA3, OPHN1, PAFAH1B1, PAX6, PCARE, PDE6D, PDGFB, PDGFRB, PDYN, PGAP3, PHOX2B, PI4KA, PIGA, PIGG, PIGN, PIGT, PIK3CA, PITX2, PLA2G4A, PMM2, POC1B, POLG, POLR3A,
POLR3B, POMGNT1, POMT1, POMT2, PPP1CB, PRKAA1, PRKCG, PRNP, PROM1, PTCH1, PTF1A, PTRH2, RAB11B, RAB3GAP1, RAB8A, RAC1, RARS2, RBPJ, RBPJL, RELN, RGS6, RNF113A, RNU4ATAC, ROBO3, RP1L1,
RPGR, RPGRIP1, RPGRIP1L, RPL10, RPS6KA3, SACS, SCN1A, SDHB, SETX, SFRP1, SGCE, SHANK3, SHH, SIL1, SLC20A2, SLC25A12, SLC25A46, SLC2A1, SLC33A1, SLC6A3, SLC9A6, SMO, SMS, SNX14, SOX4,
SPAST, SPG11, SPG21, SPG7, SPHK1, SPTAN1, SPTBN2, SQSTM1, SRD5A3, STUB1, STXBP1, SUFU, SURF1, SYN1, SYNE1, TACR1, TBC1D23, TBC1D24, TBP, TBX2, TCTN1, TCTN3, TDP2, THAP1, TINF2,
TMEM138, TMEM216, TMEM231, TMEM237, TMEM67, TOP2A, TOR1A, TP53, TPP1, TRAPPC9, TSC2, TSEN54, TTC19, TUBA1A, TUBB2A, TUBB2B, TUBB4A, VCP, VEGFA, VLDLR, VRK1, WASHC5, WDR62, WDR73, WDR81,
XRCC1, YWHAE, ZBTB18, ZIC1, ZIC2, ZIC3, ZIC4, ZNF335, ZNF592, ZNF804A
